# cytotoxic t-lymphocyte cell line

Organism: Homo sapiens
Source: Harmonizome dataset TISSUES Text-mining Tissue Protein Expression Evidence Scores
Set type: tissue
Association: protein-tissue associations from automated text-mining of biomedical literature
Measurement: association by text-mining

Genes (29):
PRF1, PASD1, GZMA, SCGB2A2, SPTLC2, IL2, CD247, HLA-C, FASLG, LRBA, FCER1A, SATB1, HLA-A, ST14, CHPF, NFKBIB, CD8B, PLA2G10, GZMB, FCGR2A, PLA2G2A, EPCAM, CFH, PMEL, DCT,
CD80, CD4, HLA-B, TNF
